Organism: Macaca mulatta
Source: Gene Ontology annotations
Aspect: molecular function
Evidence codes: IBA biological aspect of ancestor; IEA electronic annotation

Genes annotated directly (2):
- INPP4A (inositol polyphosphate-4-phosphatase type I A): enables, IEA; IBA
- INPP4B (inositol polyphosphate-4-phosphatase type II B): enables, IBA; IEA

GO term: phosphatidylinositol-3,4-bisphosphate 4-phosphatase activity
Catalysis of the reaction: 1-phosphatidyl-1D-myo-inositol 3,4-bisphosphate + H2O = 1-phosphatidyl-1D-myo-inositol 3-phosphate + phosphate.
Identifier: GO:0016316
Parent terms: is a phosphatidylinositol phosphate 4-phosphatase activity; is a phosphatidylinositol-3,4-bisphosphate phosphatase activity
